# Lymphedema-distichiasis syndrome

Organism: Homo sapiens
Source: Enrichr library Rare Diseases AutoRIF Gene Lists
Set type: genes associated with a disease
Resource: https://amp.pharm.mssm.edu/geneshot/

Genes (36):
FLT4 C2 PALM MYC FGFR2 TCF3 FGF10 FOXC2 INSC PROX1 MAP1LC3B ZCCHC14 GLMN FOXL1 LEF1 GJA1 SHH LAMA5 BCR BMP4 FOXC1 SMAD4 VEGFC SACS TAFAZZIN
KLF4 MARS1 BMPR2 POU5F1 FBXO31 SFRP1 MAL PDGFRB SOX2 C16orf95 YAP1
